SMC3
Saccharomyces cerevisiae, YeastEnrichr library PPI Hubs BioGRID 2018

Set type: interaction partners of the named gene

Genes (73):
AMS1 BRE1 BUL2 CBF2 CCR4 CCT8 CDC19 CDC5 CMR1 CRM1 CSE4 ECO1 EFT1 EPO1 FOX2 GCN1 GLY1 GTA1 HHF1 HHF2 HHT1 HHT2 HMO1 HOS1 HRR25
HSP82 HTA1 HTA2 HTB1 HTB2 IRR1 ISW1 KAR5 LEU2 LUC7 MCD1 NAB2 NOP12 NUF2 NUM1 PDS5 PEA2 POM152 PSA1 PUF3 RAD53 REC8 RPC82 RPL13B RPL20A
RPL3 RSP5 RVB2 SBP1 SCC2 SCC4 SMC1 SMC2 SMC3 SMC4 SPO22 SPT10 SPT21 SPT5 SSB1 STH1 VAM6 WSS1 YCG1 YGL081W YHB1 YJL113W YJL114W
